Gene set: positive regulation of B cell differentiation
Species: Homo sapiens
Database: Harmonizome dataset GO Biological Process Annotations 2023
Description: Any process that activates or increases the frequency, rate or extent of B cell differentiation. (Gene Ontology, GO_0045579)
Link: http://amigo.geneontology.org/amigo/term/GO_0045579
Set type: biological process
Association: gene-biological process associations from curated gene annotations
Measurement: association by literature curation

Genes (11):
- SYK (spleen associated tyrosine kinase)
- INPP5D (inositol polyphosphate-5-phosphatase D)
- MMP14 (matrix metallopeptidase 14)
- IL2 (interleukin 2)
- PPP2R3C (protein phosphatase 2 regulatory subunit B''gamma)
- SPI1 (Spi-1 proto-oncogene)
- CD27 (CD27 molecule)
- BTK (Bruton tyrosine kinase)
- IL10 (interleukin 10)
- XBP1 (X-box binding protein 1)
- NCKAP1L (NCK associated protein 1 like)
